Set: Vasospasm, Intracranial
Species: Homo sapiens
Database: Harmonizome dataset DisGeNET Gene-Disease Associations
Link: https://www.disgenet.org/browser/0/1/0/C0751895
Set type: disease
Association: gene-disease associations curated from genetic association studies
Measurement: genetic association by data aggregation from genome-wide association and other genetic association studies

Genes (7):
- S100A6 (S100 calcium binding protein A6)
- CCL2 (C-C motif chemokine ligand 2)
- PLAT (plasminogen activator, tissue type)
- S100B (S100 calcium binding protein B)
- S100A1 (S100 calcium binding protein A1)
- HMOX1 (heme oxygenase 1)
- S100A4 (S100 calcium binding protein A4)
